Organism: Danio rerio
Source: Alliance of Genome Resources disease annotations
Evidence codes: IEA electronic annotation

Associated genes (4):
- hk2 (hexokinase 2): implicated via orthology, IEA based on GLK1 (Sce)
- insb (preproinsulin b): implicated via orthology, IEA based on INS (Hsa), Ins2 (Mmu)
- hk1 (hexokinase 1): implicated via orthology, IEA based on GLK1 (Sce)
- ins (preproinsulin): implicated via orthology, IEA based on INS (Hsa), Ins2 (Mmu)

Further genes annotated to more specific terms (14):
kcnj11, si:dkey-1b17.8, si:ch73-299h12.1, abcc8, abcc8b, ptf1a, im:7160358, gb:ai877918, gck, znf1015, znf1171, si:dkey-1b17.5, glis3, si:ch211-222k6.2

Disease: neonatal diabetes mellitus
A diabetes mellitus that is characterized by hyperglycemia occurring within the first 6 months of life.
Identifier: DOID:11717
Synonyms: diabetes mellitus syndrome in newborn infant; neonatal diabetes
Parent terms: is a Infant, Newborn, Diseases; is a diabetes mellitus
Child terms with annotated genes: transient neonatal diabetes mellitus (13); neonatal diabetes mellitus with congenital hypothyroidism (1); permanent neonatal diabetes mellitus (7)
